CTCF bone marrow mm9
Mus musculus, Enrichr library ENCODE TF ChIP-seq 2015

Set type: target genes near binding peaks of a transcription factor in ChIP experiments
Resource: http://genome.ucsc.edu/ENCODE/downloads.html

Genes (2000):
0610039K10Rik, 1110004F10Rik, 1110038B12Rik, 1110059E24Rik, 1600029I14Rik, 1700003G18Rik, 1700007F19Rik, 1700010I14Rik, 1700016H13Rik, 1700020M21Rik, 1700028E10Rik, 1700049E22Rik, 1700056E22Rik, 1700096K18Rik, 1700123O20Rik, 1810009A15Rik, 1810062G17Rik, 2010204K13Rik, 2310069B03Rik, 2410124H12Rik, 2610005L07Rik, 2610028E06Rik, 2610306M01Rik, 2810403D21Rik, 2810442N19Rik,
2900060B14Rik, 3110040N11Rik, 4833412C05Rik, 4833439L19Rik, 4930405A21Rik, 4930412C18Rik, 4930455D15Rik, 4930473A02Rik, 4930503O07Rik, 4930515B02Rik, 4930523C07Rik, 4930544D05Rik, 4930578M01Rik, 4931440P22Rik, 4932412D23Rik, 4933406C10Rik, 4933408J17Rik, 4933427E11Rik, 5031425E22Rik, 5031434O11Rik, 5430405H02Rik, 5530601H04Rik, 5730408K05Rik, 5730420D15Rik, 6430548M08Rik,
6530411M01Rik, 6720483E21Rik, 6820431F20Rik, 9030404E10Rik, 9330133O14Rik, 9330175E14Rik, 9330175M20Rik, 9430083A17Rik, 9530052E02Rik, 9530082P21Rik, 9930014A18Rik, A230056J06Rik, A230108P19Rik, A430088P11Rik, A730043L09Rik, AA387883, AA388235, Aadat, Aak1, Aamdc, Aars2, Abca14, Abcb4, Abcb8, Abcd4,
Abcg1, Abhd14a, Abhd14b, Abhd16a, Abhd17b, Abhd18, Abraxas1, Abt1, Abtb1, Acaa1b, Acadvl, Acap1, Accs, Acin1, Ackr3, Acly, Acot11, Acot2, Acot9, Acss2, Actl6a, Adam17, Adam8, Adamts7, Adap1,
Adar, Adck2, Adcy7, Adnp, Adora2a, Adpgk, Adra2a, Adss1, Afg1l, Ago1, Agrn, AI413582, AI462493, AIM1, Ajm1, AK010878, Akap17b, Akirin1, Akr1b1, Aldh16a1, Aldh5a1, Alkbh1, Alox12, Alpk1, Alyref2,
Amfr, Amh, Amz2, Anapc16, Anapc2, Ank, Ankrd44, Ankrd52, Ankrd6, Anks1, Ano10, Anp32b, Anxa5, Anxa7, Aox3, Ap1ar, Ap1g2, Ap1m1, Ap1s2, Ap2b1, Ap3d1, Ap3s1, Ap4m1, Ap5s1, Apba1,
Apbb2, Apc, Apex2, Apmap, Apoe, App, Appbp2, Appbp2os, Aqr, Arf4, Arf5, Arf6, Arhgap17, Arhgap26, Arhgap45, Arhgef17, Arhgef18, Arhgef28, Arhgef39, Arid2, Arl11, Arl4a, Armc1, Armc10, Armc5,
Arpc5l, Arrb1, Arrdc1, Arsb, Dok1, Asap2, Ascc1, Ascl4, Asf1b, Asnsd1, Asph, Atat1, Atcay, Atf1, Atf3, Atg12, Atg16l1, Atg16l2, Atl1, Atmin, Atox1, Atp1a1, Atp5f1c, Atp5pb, Atp6v0b,
Atp7a, Atp8a1, Atp8b3, Atpsckmt, Atrip, Atxn1l, Atxn2l, AU021063, Aup1, Avl9, AW495222, Axin1, Azin1, B230208H11Rik, B230217C12Rik, B230217O12Rik, B3galt6, B3gnt2, B3gnt3, B4galt3, Bacc1, Bag1, Bag5, Bambi, Baz2a,
Bbc3, Bbs10, Bbs2, BC004004, BC018507, BC026585, BC030867, BC037704, BC125332, Bcas1os2, Bcl11a, Bcl2l11, Bcl2l12, Bcl2l13, Bcl7c, Bcl9l, Bdh2, Bend3, Bicdl2, Bivm, Bmp1, Bmyc, Bod1l, Boll, Brcc3,
Brip1, Brk1, Brpf3, Brwd3, Bscl2, Bsg, Bst2, Btbd10, Btbd16, Btbd6, Btg2, Btnl10, C030006K11Rik, C130050O18Rik, C1galt1, C1ql4, C1ra, C1rl, C1s1, C230035I16Rik, C2cd3, C2cd4b, C2cd5, C330018D20Rik, C87436,
Ca13, Cab39, Cab39l, Calb2, Calca, Camk1d, Camkmt, Camta2, Capn1, Capn10, Capn2, Capn5, Capn8, Carinh, Carm1, Carmil1, Casc3, Casp2, Casp8, Cat, Catip, Catsper2, Cbr3, Cbx2, Cbx7,
Ccbe1, Ccdc102a, Ccdc117, Ccdc122, Ccdc126, Ccdc138, Ccdc142, Ccdc163, Ccdc191, Ccdc42, Ccdc47, Ccdc59, Ccdc6, Ccdc77, Ccdc90b, Ccna2, Ccnb1, Ccnl1, Ccny, Ccpg1, Ccrl2, Cct5, Cct7, Cd164, Cd24a,
Cd276, Cd300lg, Cd320, Cd72, Cd81, Cdc25a, Cdc25b, Cdc26, Cdc37, Cdc73, Cdca4, Cdca5, Cdk18, Cdk20, Cdk2ap1, Cdk3, Cdk5r1, Cdk5rap1, Cdk7, Cdkl5, Cdkn2b, Ceacam2, Cebpb, Cebpd, Celf1,
Celf5, Celsr3, Cemip, Cemip2, Cenatac, Cenpb, Cenpc1, Cep128, Cep162, Cerk, Cers2, Cfap100, Cfap184, Cfap276, Cfap43, Cfap46, Cfap96, Chac1, Chadl, Chek2, Chmp1a, Chmp1b, Chmp1b2, Chmp5, Cib2,
Cic, Cideb, Cilk1, Clcc1, Clcn3, Clec2d, Clic4, Clp1, Clpb, Clptm1, Clu, Cmtm3, Cmtm6, Cnep1r1, Cnih1, Cnmd, Cnnm3, Cnnm4, Cnot3, Cnot9, Cnppd1, Cnpy3, Cntd1, Cntfr, Cntrl,
Coa3, Coa8, Cog2, Cog3, Coil, Col23a1, Col27a1, Commd1, Commd6, Comt, Cops5, Copz1, Cox11, Cox7a2, Cped1, Cpne2, Cpne4, Cpne8, Cpox, Cpped1, Cpsf4, Cpt1a, Cpt2, Cptp, Cr1l,
Crcp, Creb3, Crebbp, Creg2, Crip1, Crisp2, Crk, Crlf3, Crot, Cryba2, Csf1, Csf1r, Csgalnact1, Csnk2a2, Cspp1, Cst6, Cstdc2, Ctbp1, Ctcf, Ctdsp1, Ctdspl2, Ctsa, Ctsc, Ctsh, Ctso,
Cuedc1, Cuedc2, Cul4a, Cxcl2, Cxcl3, Cxcr4, Cxxc1, Cyb561a3, Cyb561d1, Cyb561d2, Cyb5b, Cyba, Cyp1a1, Cyp1b1, Cyren, Cyrib, Cytip, D030056L22Rik, D330041H03Rik, D430036J16Rik, D5Ertd605e, Daam1, Dact3, Dagla, Dalrd3,
Dand5, Dapk2, Dapp1, Daxx, Dazl, Dbt, Dcaf15, Dcaf17, Dcaf6, Dcp1a, Dcps, Dctn6, Ddb1, Ddx20, Ddx42, Ddx46, Ddx50, Ddx55, Def6, Cr2, Defb21, Defb36, Dennd10, Dennd2d, Dennd4a,
Deptor, Dhfr, Dhrs7, Dhx34, Dipk1a, Dipk2a, Disp3, Dkc1, Dap3, Dlgap5, Dll3, Dnaaf10, Dnaaf4, Dnah1, Dnai1, Dnajb9, Dnajc22, Dnajc5, Dnase1l3, Dnlz, Dnm1l, Dnmbp, Dnmt3a, Dnpep, Dock8,
Dph1, Dph3, Dpy19l1, Dpysl3, Drc2, Drc8, Drd1, Dsel, Dstyk, Dtd1, Dtymk, Duoxa1, Dusp1, Dusp10, Dusp12, Dusp28, Dusp7, Dusp8, Dut, Dvl1, Dynll1, Dynlt5, Dyrk3, E030030I06Rik, E130018N17Rik,
E2f5, Ecd, Ect2l, Edar, Edaradd, Edn1, Edrf1, Eef1akmt2, Eef1e1, Eef1g, Eef2k, Eef2kmt, Efcab14, Efr3a, Egr1, Ehd1, Eif1ad, Eif2b4, Eif2d, Eif3m, Eif5a, Elac1, Elf3, Ell2, Elmo1,
Elovl1, Elovl2, Elovl7, Emc4, Emg1, Eml3, Enc1, Entpd6, Entpd7, Epb41l4a, Epb41l4b, Epdr1, Epg5, Epha1, Ephb3, Eral1, Erap1, Erbin, Ercc3, Erh, Ess2, Esyt1, Etfb, Etnk1, Etohd2,
Exo5, Exog, Extl3, F3, Faap100, Fabp12, Fadd, Fads1, Fads2, Faf1, Fam124a, Fam131b, Fam149b, Fam151b, Fam161a, Fam168a, Fam171a2, Fam199x, Fam219a, Fam221a, Fam222a, Fam227a, Fam234a, Fam241b, Fam3a,
Fam43a, Fam78a, Fam98a, Fam98b, Fam98c, Fan1, Fanca, Fance, Farp1, Fasn, Fbxl13, Fbxl15, Fbxl22, Fbxl6, Fbxl9, Fbxo3, Fbxo30, Fbxo32, Fbxo33, Fbxo42, Fbxo47, Fbxo6, Fbxo9, Fgd6, Fgf13,
Fgf15, Fgfr2, Fh1, Fhip2a, Fhip2b, Fignl1, Flcn, Flii, Flvcr1, Flvcr2, Fmod, Fn3k, Fnbp1, Fnta, Foxj1, Foxk2, Foxo6, Foxred2, Frg1, Fuz, Fv1, Fxn, G0s2, G530011O06Rik, G630025P09Rik,
G6pdx, Gadd45gip1, Galns, Galnt10, Galnt14, Garem1, Garem2, Gas2l1, Gatad1, Gatb, Gatd1, Gcc1, Gclm, Gdpd1, Gfod1, Gga1, Ggt5, Ggt7, Ghr, Gigyf1, Gimap5, Gin1, Gjd3, Gle1, Glipr1l1,
Glipr2, Glt6d2, Gm10548, Gm10584, Gm10825, Gm12359, Gm13277, Gm13363, Gm13483, Gm13546, Gm13807, Gm15545, Gm15910, Gm16062, Gm16702, Gm16938, Gm17801, Gm18409, Gm2011, Gm20199, Gm20337, Gm20604, Gm20753, Gm21057, Gm2518,
Gm2762, Gm3086, Gm3230, Gm4285, Gm5113, Gm5126, Gm5468, Gm6644, Gm7457, Gm9920, Gmppb, Gna13, Gna14, Gna15, Gnai3, Gng2, Gnl3l, Got1l1, Gpi1, Gpr146, Gpr176, Gpsm3, Grcc10, Grk2, Grk5,
Grn, Gstm1, Gsto2, Gtf2h5, Gtf2ird2, Gtpbp2, Gtpbp4, Gtsf1l, Guf1, Gzf1, H2-T23, H2ac21, H2ac25, H2bc26, H3f3b, H4c3, H6pd, Hapstr1, Haspin, Haus4, Haus7, Haus8, Hbegf, Hbq1a, Hbq1b,
Hcn1, Hcn3, Hcrtr1, Hdac5, Hebp2, Hectd1, Hectd3, Hemk1, Hes2, Hexim1, Hexim2, Hif1a, Higd1a, Higd2a, Hip1, Hipk3, Hltf, Hmcn1, Hmgn5, Hnrnpc, Hnrnph1, Hnrnph3, Hnrnpl, Homer3, Hoxc10,
Hoxd3os1, Hps1, Hs3st1, Hs3st2, Hsbp1, Hscb, Hsd17b8, Hsh2d, Hspa13, Hspa8, Hspb9, Htr1b, Htra2, Hyal3, Hyls1, Icosl, Idh3g, Idnk, Idua, Ifi30, Ifih1, Ift25, Ift46, Imp3, Igfbp7,
Igsf9, Ikbkg, Ikzf1, Il20ra, Il27ra, Il6ra, Ilf2, Imp4, Inafm1, Inava, Inka1, Ints10, Ints11, Ints15, Ints4, Ints5, Ip6k1, Ipo13, Iqcc, Iqgap2, Irag1, Irak1, Irf3, Irf4, Irgc,
Irgq, Isca1, Islr2, Itga10, Itga2, Itga3, Itga9, Itgb3, Itih1, Itpa, Itprip, Ivns1abp, Jag2, Jak2, Jdp2, Jpt2, Jrk, Kansl1, Kazald1, Kbtbd8, Kcnh1, Kcnip2, Kcnj11, Kcnq5, Kctd12,
Kctd19, Kctd6, Kctd7, Kdm3a, Kdm5a, Kidins220, Kif13b, Kif17, Kif23, Kif26a, Kif9, Kin, Kiz, Klf13, Klf6, Klhl11, Klhl18, Klhl24, Kmt2e, Kmt5a, Kmt5b, Kmt5c, Kptn, Kremen2, Kxd1,
Lacc1, Lamc1, Lamc3, Lamtor4, Ldah, Lemd2, Leprotl1, Letmd1, Lfng, Lgi1, Lhfpl7, Liat1, Lig4, Limd1, Limk1, Limk2, Lin37, Lmtk2, Lnx2, Lpcat3, Sap25, Lrcol1, Lrfn2, Lrig2, Lrp10,
Lrrc15, Lrrc36, Lrrc41, Lrrc42, Lrrc8c, Lrrk1, Lrwd1, Lsmem1, Ltbp1, Ly6g5b, Lyl1, Lyzl4, Mad1l1, Mad2l1, Mad2l2, Mageb3, Maml1, Man2a1, Man2a2, Manf, Map2k1, Map2k7, Map3k11, Map3k15, Map3k20,
Map3k3, Map3k5, Map3k6, Map4k2, Map4k5, Map7, Mapk1ip1, Mapk3, Mapk8ip3, Mapkapk3, Mapkapk5, Mapkbp1, Mapt, Marchf7, Marf1, Mark4, Mars1, Marveld3, Mast1, Mat2a, Matn2, Max, Mbd1, Mbd6, Mc3r,
Mcm7, Mcm8, Mcph1, Mctp1, Mdp1, Med11, Med15, Med18, Med19, Mef2d, Megf10, Mepce, Mertk, Mesp1, Mettl2, Mettl21a, Mettl24, Mettl25, Mettl26, Mettl27, Mettl5, Mettl8, Mfsd8, Mgat5b, Mgst3,
Micos13, Micu1, Midn, Mif4gd, Miip, Minpp1, Mipol1, Mir1199, Mir129-1, Mir142, Mir145a, Mir148b, Mir1893, Mir1932, Mir1934, MIR1965, Mir26b, Mir3086, Mir449c, Mir484, Mir5130, Mir5132, Mir5133, Mir5136, Mir718,
Mir762, Mir7b, Mis18bp1, Mkks, Mlh3, Mllt1, Mmachc, Mmadhc, Mmp17, Mgat1, Mogs, Morn3, Mpc2, Mpdu1, Mreg, Mrnip, Mrpl1, Mrpl12, Mrpl17, Mrpl23, Mrpl33, Mrpl47, Mrps18b, Mrps2, Mrps23,
Mrps26, Ms4a19, Msh3, Msl3, Msl3l2, Msrb1, Msrb2, Mtcl2, Mtcp1, Mtdh, Mtfp1, Mthfd1l, Mthfd2, Mthfd2l, Mtmr4, Mtnr1a, Mtrf1l, Mtus2, Mutyh, Mvd, Mxi1, Mycn, Myh11, Myl12a, Myl6,
Mynn, Myo19, Myo9b, N4bp2, N4bp2l2, Naa16, Naa20, Naa25, Naa35, Naa60, Naaa, Nabp1, Nadk, Napa, Napepld, Naprt, Narf, Nasp, NAT6, Nat8f1, Nat8f4, Ncbp3, Nck1, Nckap1, Nckipsd,
Ndrg3, Ndst1, Ndufa12, Ndufab1, Ndufaf6, Ndufb5, Ndufb7, Ndufs8, Ndufv1, Ndufv2, Neat1, Necab2, Necap2, Nectin1, Nectin2, Nedd4, Nek3, Nes, Neu1, Neurl2, Nfatc1, Nfe2, Nfkbid, Ngdn, Nipal3,
Nkd2, Nkpd1, Nlrx1, Nme1, Nme6, Nol12, Myc, Nop16, Nosip, Npas4, Nphp3, Npr1, Nprl2, Nqo2, Nr1h3, Nr2c1, Nrarp, Nrde2, Nrg2, Nrip1, Nrp1, Nrtn, Nsg2, Nsl1, Nsmce4a,
Nsun4, Nt5c, Ntrk1, Nub1, Nup107, Nup153, Nup155, Nup205, Nup210, Nup54, Nup58, Nupr2, Nxnl2, Nxph3, Oacyl, Oaz1, Oaz1-ps, Ocel1, Ocm, Ocrl, Ocstamp, Olfml2a, Olfml3, Opa3, Nrp,
Or2c1, Or52n4, ORF61, Osm, Otud1, Otulinl, Oxct1, Oxnad1, Oxr1, Oxsr1, P2rx1, P2rx4, P3h3, P3h4, P4ha1, Pacsin2, Padi2, Pafah1b1, Paip1, Paip2b, Palm, Pals2, Paqr8, Parp16, Pbld2,
Pcbd2, Pcdhga11, Pcdhga12, Pcdhgb5, Pcdhgb6, Pcdhgb7, Pcdhgb8, Pcdhgc3, Pced1a, Pcgf1, Pcid2, Pcif1, Pcnp, Pcnt, Pcnx1, Pcnx2, Pcnx3, Pdcd2, Pdcd5, Pdcl, Pde4a, Pde5a, Pdia3, Pdik1l, Pds5a,
Pdss2, Pdxdc1, Peak1, Pef1, Peg10, Pex10, Pfdn5, Pfkfb3, Pfkl, Pgap2, Pgap6, Pgcka1, Phactr3, Phaf1, Phb2, Phkg2, Phlpp1, Phyh, Pi4kb, Pidd1, Pierce2, Pigc, Pigw, Pih1d1, Pik3ap1,
Pik3c2b, Pip5k1b, Pip5kl1, Pir, Pisd-ps1, Pisd-ps2, Pisd-ps3, Pklr, Pkm, Pak1, Pkn3, Plaur, Plcb1, Plcb2, Plcb3, Plcl2, Pld2, Plekha2, Plekhg2, Plekhg4, Plekho2, Plk2, Plk3, Plpp2, Plpp6,
Plxnc1, Pnma1, Pno1, Pnp, Pnp2, Polm, Polr1d, Polr1f, Polr2h, Polr3h, Pou2f1, Ppa2, Ppfia3, Ppfia4, Ppfibp2, Ppip5k2, Ppm1h, Ppm1l, Ppme1, Ppp1ca, Ppp1cc, Ppp1r10, Ppp1r3b, Ppp1r7, Ppp1r8,
Ppp1r9b, Ppp2r1a, Ppp2r2a, Ppp2r2d, Ppp2r5b, Ppp4r3b, Ppp5c, Ppt1, Ppt2, Pradc1, Prdm1, Prelid1, Prep, Prepl, Prkaa1, Prkab1, Prkag1, Prkag3, Prkcb, Prlhr, Prmt1, Prmt2ip, Prpf18, Prpf38b, Prps1l3,
Prr13, Prrc2c, Prrg2, Prss41, Prss48, Prss50, Prss57, Cap1, Psip1, Psmd11, Psmd7, Psmf1, Ptcd1, Ptgdr2, Ptges2, Ptges3l, Ptgr2, Ptms, Ptp4a2, Ptpn2, Ptpn9, Ptpre, Ptprm, Ptpru, Pwp2,
Pwwp3a, Pxdc1, Pxylp1, Tns1, Qars1, Qser1, Qtrt2, R3hcc1l, R74862, RAB1, Rab24, Rab4b, Rab5if, Rabac1, Rabif, Radil, Rae1, Ralgapb, Ramac, Ramacl, Rapgef3, Rasal1, Rasgef1c, Rasgrp1, Rasl11a,
Rbis, Rbm15b, Rbm22, Rbm39, Rcan2, Rcbtb1, Rcc2, Rcor2, Rcor3, Rdh10, Rdh11, Rdh14, Rec8, Rell2, Renbp, Reps1, Retreg2, Rfc2, Rfc3, Rfc4, Rfc5, Rflnb, Rfwd3, Rfx2, Rgl2,
Rgs9, Rhbdd2, Rhbdf2, Rhebl1, Rhoq, Rhot2, Rhou, Rhov, Rhox11, Ripk1, Ripor3, Rmc1, Rmnd5a, Rmnd5b, Rmp24, Rnasel, Rnd3, Rnf103, Rnf122, Rnf123, Rnf13, Rnf139, Rnf141, Rnf181, Rnf19b,
Rnf207, Rnf215, Rnf34, Rnf43, Rnf6, Rnf8, Rnpc3, Rnps1, Rnu11, Ro60, Rom1, Ror1, Rpgr, Rpia, Rpl10, Rpl13a, Rpl14, Rpl22, Rpl27, Rpl32, Rpl34, Rpl34-ps1, Rpl37, Rpl38, Rpl7l1,
Rpp21, Rpp30, Rprd1a, Rprd1b, Rprd2, Rprm, Rps14, Rps15, Rps17, Rps18, Rps19, Rps6, Rps6ka1, Rps6ka3, Rps6ka5, Rps9, Rras, Rrm2, Rrp15, Rrs1, Rsf1, Rsph1, Rsph6a, Rtbdn, Rtn4,
Rtn4r, Rufy4, Rundc1, Runx2, Rwdd1, Rwdd2b, Rwdd3, Ryr2, S1pr1, Satb1, Sbk2, Sbno1, Scaf11, Scara5, Scarb2, Scn3a, Scn8a, Scnn1g, Scpep1, Sdad1, Sdc1, Sdf4, Sdk1, Sec14l1, Sec22c,
Sec24b, Sec31a, Secisbp2, Sectm1b, Selplg, Sema3g, Serac1, Serinc3, Serpinb6a, Serpinb6b, Sertad1, Sesn3, Setd2, Setd7, Setdb2, Setmar, Sf3a3, Sap130, Sfn, Sfpq, Sfr1, Sfxn3, Sgce, Sgf29, Sgo1,
Sh2b1, Sh3glb2, Sh3kbp1, Sh3pxd2a, Shcbp1, Siglece, Sik1, Sik2, Sik3, Sirt4, Ski, Skic8, Slain2, Slc12a9, Slc16a10, Slc16a11, Slc16a13, Slc16a3, Slc1a5, Slc22a23, Slc25a1, Slc25a10, Gda, Slc25a20, Slc25a22,
Slc25a23, Slc25a28, Slc25a35, Slc25a37, Slc25a5, Slc26a6, Slc27a4, Slc29a3, Slc2a1, Slc2a3, Slc30a5, Slc35d2, Slc37a1, Slc37a2, Slc38a10, Slc38a2, Slc38a7, Slc39a8, Slc39a9, Slc46a3, Slc4a8, Slc50a1, Slc52a2, Slc5a6, Slc60a2-ps2,
Slc61a1, Slc6a8, Slc75a1, Slc7a7, Slc9a4, Slc9a8, Slco3a1, Slco5a1, Slfn5os, Slfnlnc, Slirp, Slitrk5, Slx4ip, Smap2, Smarcc2, Smg7, Smim1, Smim13, Smim14, Smpdl3a, Snai1, Snapc2, Snapc5, Sncb, Snhg11,
Snhg17, Snhg8, Snora16a, Snora17, Snora24, Snora44, Snora61, Snord110, Snord99, Snrnp25, Snrpf, Snx11, Snx16, Snx17, Snx32, Snx33, Socs1, Sorl1, Sos2, Sox15, Spag6, Spag7, Spart, Spata3, Spata33,
Spata6l, Spef1l, Spef2, Spg7, Spice1, Spin1, Spns2, Spock1, Spock2, Spop, Spred2, Spsb2, Spty2d1, Sqstm1, Srf, Srgap1, Srp14, Srsf1, Srsf3, Srsf5, Srxn1, Ssbp1, Ssna1, Ssr4, Sstr4,
St3gal1, St3gal5, St6gal1, St6galnac4, St8sia1, Stard5, Stat6, Steap1, Stip1, Stk25, Stk35, Stk35os1, Stk40, Stmn1, Stoml2, Strada, Stxbp4, Sulf2, Sumo3, Supt3, Swap70, Swsap1, Syce2, Sycp2, Syne3,
Syngr1, Synm, Sypl1, Sys1, Syt7, Sytl1, Tab1, Tacc1, Tada2b, Taf11, Taf15, Taf6l, Tafa2, Tal2, Tango6, Tapbp, Tarbp2, Tars3, Tatdn3, Tbc1d10b, Tbc1d2, Tbc1d25, Tbc1d4, Tcaf2, Tcea2,
Tceanc, Tcf25, Tcf3, Tdrd12, Tekt5, Tent5b, Tesmin, Tex48, Tfap4, Tgfb1, Tgfb1i1, Thap2, Thbs1, Thra, Thrap3, Thumpd1, Tial1, Tigd2, Timeless, Timp2, Tinf2, Tiparp, Tjp2, Tle3, Tln1,
Tlr2, Tlr5, Tm2d2, Tm7sf2, Tmc6, Tmed2, Tmed3, Tmed4, Tmem109, Tmem11, Tmem123, Tmem126a, Tmem138, Tmem141, Tmem147, Tmem167b, Tmem179b, Tmem191, Tmem208, Tmem216, Tmem229b, Tmem242, Tmem268, Tmem273, Tmem41b,
Tmem44, Tmem51, Tmem51os1, Tmem62, Tmem65, Tmem67, Tmem82, Tmem87b, Tmem92, Tmem94, Tmod4, Tmx2, Tnfaip8, Tnfrsf11a, Tnfrsf18, Tnfrsf21, Tnfsf14, Tnk2os, Tns3, Tob2, Toe1, Tomm22, Tomm40l, Tomm5, Tor1aip1,
Tox, Tpcn2, Tpd52l1, Tpd52l2, Tpgs1, Tph2, Tprkb, Tpst2, Tpt1, Traf5, Traf6, Trappc2l, Trappc3l, Trappc6b, Trav3-3, Trib2, Trib3, Trim14, Trim30a, Trim34a, Trim50, Trio, Trir, Trmt6, Trmu,
Trp53, Trp53i11, Trpc4, Trpm2, Trrap, Tsc1, Tsc22d2, Tsc22d3, Tshr, Tspan18, Tspoap1, Tssk6, Ttc14, Ttc19, Ttc34, Ttc7b, Ttc9b, Ttll13, Ttll4, Ttll6, Ttpal, Ttyh1, Tuba1a, Tuba1c, Tuba4a,
Tubb2a, Tufm, Twsg1, Txnip, Txnrd2, Tysnd1, Uap1, Ubac2, Ube2e3, Ube2i, Ube2l6, Ube2ql1, Ube2s, Ube2t, Ubiad1, Ubr1, Ubr7, Ubxn6, Uchl5, Uck1, Uevld, Ufl1, Ufsp1, Ufsp2, Ugdh,
Ulk2, Ulk4, Unc13d, Uqcc2, Uqcc5, Uqcc6, Uqcr11, Uqcrb, Uqcrc2, Uqcrh, Uqcrq, Usb1, Ush1g, Usp16, Usp2, Usp36, Usp42, Usp47, Usp48, Usp9x, Utp3, Uvssa, Vamp4, Vamp5, Vcf2,
Vcpkmt, Vezt, Vipr1, Vkorc1, Vma22, Vps11, Vps16, Vps37b, Vps37d, Vps52, Vti1a, Vti1b, Vwa8, Vwce, Wdfy4, Wdr26, Wdr33, Wdr36, Wdr5, Wdr59, Wdr77, Wdr81, Wdr89, Wif1, Wipf2,
Wnt1, Wnt11, Wnt7a, Wrnip1, Xpa, Xpo1, Xpo4, Rad51, Xrcc5, Xylb, Yae1d1, Yars2, Ydjc, Yif1a, Yipf6, Yju2b, Ylpm1, Ypel5, Ywhag, Zbed3, Zbtb12, Zbtb39, Zbtb41, Zc3h12b, Zc3h15,
Zc3h3, Zc3h7a, Zcchc7, Zcchc9, Zcwpw1, Zdhhc1, Zdhhc18, Zdhhc6, Zeb2, Zfc3h1, Zfhx3, Zfp110, Zfp146, Zfp2, Zfp202, Zfp212, Zfp219, Zfp282, Zfp319, Zfp341, Zfp369, Zfp398, Zfp41, Zfp420, Zfp444,
Zfp51, Zfp523, Zfp54, Zfp560, Zfp566, Zfp568, Zfp595, Zfp598, Zfp60, Zfp605, Zfp61, Zfp619, Zfp622, Zfp637, Zfp64, Zfp68, Zfp688, Zfp696, Zfp704, Zfp710, Zfp729a, Zfp746, Zfp747, Zfp763, Zfp764,
Zfp777, Zfp78, Zfp783, Zfp784, Zfp788, Zfp809, Zfp810, Zfp865, Zfp868, Zfp870, Zfp882, Zfp948, Zfp954, Zfp963, Zfpl1, Zfr, Zfta, Zhx2, Zkscan5, Zmiz1, Zmym2, Zscan22, Zswim7, Zswim8, Zyx
